nuclear DNA replication (GO:0033260)
Drosophila melanogaster, FlyEnrichr library GO Biological Process GeneRIF

Set type: genes linked to the term through PubMed papers that mention both

Genes (16):
asf1 ban Chro Clamp CTCF CycE dap Dcr-1 dlp His3.3A Mcm10 peo PolG1 sd Su(var)205 yki
